# GO0007417 central nervous system development

Organism: Homo sapiens
Source: miEAA, miRWalk GO mature

microRNAs (125):
hsa-let-7a-5p, hsa-let-7b-5p, hsa-let-7c-5p, hsa-let-7e-5p, hsa-let-7f-5p, hsa-miR-1-3p, hsa-miR-101-3p, hsa-miR-103a-3p, hsa-mir-106a, hsa-miR-106a-5p, hsa-mir-106b, hsa-miR-106b-5p, hsa-miR-107, hsa-miR-10a-5p, hsa-miR-10b-5p, hsa-miR-122-5p, hsa-miR-124-3p, hsa-miR-125a-5p, hsa-miR-125b-5p, hsa-miR-1260b, hsa-miR-128-3p, hsa-miR-1285-3p, hsa-miR-129-5p, hsa-miR-1296-5p, hsa-miR-130b-3p,
hsa-miR-132-3p, hsa-miR-133a-3p, hsa-miR-138-5p, hsa-miR-141-3p, hsa-miR-142-3p, hsa-miR-144-3p, hsa-miR-145-5p, hsa-miR-146a-5p, hsa-miR-148b-3p, hsa-miR-149-5p, hsa-miR-150-5p, hsa-miR-155-5p, hsa-miR-15a-5p, hsa-miR-16-5p, hsa-miR-17-5p, hsa-miR-181a-5p, hsa-miR-181b-5p, hsa-miR-182-5p, hsa-miR-18a-5p, hsa-miR-18b-5p, hsa-miR-192-5p, hsa-miR-193b-3p, hsa-miR-196a-5p, hsa-miR-197-3p, hsa-miR-19a-3p,
hsa-miR-19b-3p, hsa-miR-204-5p, hsa-miR-20a-5p, hsa-miR-21-5p, hsa-miR-210-3p, hsa-miR-214-3p, hsa-miR-215-5p, hsa-miR-216a-5p, hsa-miR-217-5p, hsa-miR-218-5p, hsa-miR-22-3p, hsa-miR-221-3p, hsa-miR-222-3p, hsa-miR-224-5p, hsa-miR-23a-3p, hsa-miR-23b-3p, hsa-miR-24-3p, hsa-miR-25-3p, hsa-miR-26a-5p, hsa-miR-26b-5p, hsa-miR-27a-3p, hsa-miR-27b-3p, hsa-miR-296-3p, hsa-miR-29a-3p, hsa-miR-29b-3p,
hsa-miR-302b-5p, hsa-miR-30a-5p, hsa-miR-30b-5p, hsa-miR-30c-2-3p, hsa-miR-30c-5p, hsa-miR-30d-5p, hsa-miR-320a-3p, hsa-miR-320b, hsa-miR-323a-3p, hsa-miR-324-5p, hsa-miR-330-3p, hsa-miR-335-5p, hsa-miR-340-5p, hsa-miR-342-5p, hsa-miR-34a-5p, hsa-miR-361-3p, hsa-miR-373-3p, hsa-miR-375-3p, hsa-miR-380-5p, hsa-miR-423-5p, hsa-miR-454-3p, hsa-miR-455-3p, hsa-miR-484, hsa-miR-485-5p, hsa-miR-494-3p,
hsa-miR-503-5p, hsa-miR-504-5p, hsa-miR-505-5p, hsa-miR-513a-3p, hsa-miR-519a-3p, hsa-miR-519c-3p, hsa-miR-519d-3p, hsa-miR-520h, hsa-miR-590-3p, hsa-miR-605-5p, hsa-miR-608, hsa-miR-612, hsa-miR-615-3p, hsa-miR-7-5p, hsa-miR-708-5p, hsa-miR-744-5p, hsa-miR-760, hsa-miR-877-3p, hsa-miR-877-5p, hsa-miR-9-5p, hsa-miR-92a-3p, hsa-miR-92b-3p, hsa-miR-93-5p, hsa-miR-941, hsa-miR-98-5p
